Motor tics
Homo sapiens, Human Phenotype Ontology gene annotations

Movement-based tics affecting discrete muscle groups.

Identifier: HP:0100034
Parent terms: is a Tics

Genes with this phenotype in their diseases (12):
- PANK2 (pantothenate kinase 2): pantothenate kinase-associated neurodegeneration (OMIM:234200, 2/14)
- KCNN2 (potassium calcium-activated channel subfamily N member 2): neurodevelopmental disorder with or without variable movement or behavioral abnormalities (OMIM:619725, 3/10)
- VPS13A (vacuolar protein sorting 13 homolog A): Choreoacanthocytosis (ORPHA:2388, frequent)
- HNRNPC (heterogeneous nuclear ribonucleoprotein C): intellectual developmental disorder, autosomal dominant 74 (OMIM:620688, 2/12)
- COASY (Coenzyme A synthase): neurodegeneration with brain iron accumulation 6 (OMIM:615643, 1/2)
- GNB1 (G protein subunit beta 1): intellectual developmental disorder, autosomal dominant 42 (OMIM:616973, 1/13)
- GRIA1 (glutamate ionotropic receptor AMPA type subunit 1): intellectual developmental disorder, autosomal dominant 67 (OMIM:619927, 1/3)
- PDGFB (platelet derived growth factor subunit B): basal ganglia calcification, idiopathic, 5 (OMIM:615483, 1/31)
- PTCHD1 (patched domain containing 1): autism, susceptibility to, X-linked 4 (OMIM:300830)
- SLITRK1 (SLIT and NTRK like family member 1): Tourette syndrome (OMIM:137580)
- HDC (histidine decarboxylase): Tourette syndrome (OMIM:137580)
- CEP152 (centrosomal protein 152): microcephaly 9, primary, autosomal recessive (OMIM:614852, 1/3)
